Organism: Homo sapiens
Source: DisGeNET, all sources
Class: Neoplastic Process

Score 0.1 to 0.3 (2):
BRCA1, TP53

Score below 0.1, mostly text-mined (31):
- BRCA2 (BRCA2 DNA repair associated)
- MKI67 (marker of proliferation Ki-67)
- MIB1 (MIB E3 ubiquitin protein ligase 1)
- ALDH1A1 (aldehyde dehydrogenase 1 family member A1)
- BAX (BCL2 associated X, apoptosis regulator)
- BCL2 (BCL2 apoptosis regulator)
- CCNE1 (cyclin E1)
- CDKN2A (cyclin dependent kinase inhibitor 2A)
- CTNNB1 (catenin beta 1)
- GAPDH (glyceraldehyde-3-phosphate dehydrogenase)
- STMN1 (stathmin 1)
- NTS (neurotensin)
- PGR (progesterone receptor)
- PRKCI (protein kinase C iota)
- SOX2 (SRY-box transcription factor 2)
- TERF2 (telomeric repeat binding factor 2)
- TOP2A (DNA topoisomerase II alpha)
- TP53BP1 (tumor protein p53 binding protein 1)
- WT1 (WT1 transcription factor)
- PAX8 (paired box 8)
- TBPL1 (TATA-box binding protein like 1)
- BCL2L11 (BCL2 like 11)
- ADRM1 (ADRM1 26S proteasome ubiquitin receptor)
- ADAMTS13 (ADAM metallopeptidase with thrombospondin type 1 motif 13)
- FOXP3 (forkhead box P3)
- LEF1 (lymphoid enhancer binding factor 1)
- IMP3 (IMP U3 small nucleolar ribonucleoprotein 3)
- TET1 (tet methylcytosine dioxygenase 1)
- UBXN11 (UBX domain protein 11)
- MIR182 (microRNA 182)
- H3P10 (H3 histone pseudogene 10)

Disease: Serous Tubal Intraepithelial Carcinoma
UMLS: C4287589
